# immunodeficiency 84

Organism: Homo sapiens
Source: Alliance of Genome Resources disease annotations
Evidence codes: IAGP association of genotype and phenotype

A primary immunodeficiency disease that is characterized by recurrent sinopulmonary infections from childhood associated with low levels of B cells and impaired early B-cell development and that has material basis in heterozygous mutation in the IKZF3 gene on chromosome 17q12-q21.

Associated genes (1):
- IKZF3 (IKAROS family zinc finger 3): implicated, IAGP

Identifier: DOID:0061054
Synonyms: IMD84
Parent terms: is a autosomal dominant disease; is a primary immunodeficiency disease
